# Sézary cell, Blood, Sézary syndrome

Organism: Homo sapiens
Source: CellMarker 2.0
Tissue: Blood
Condition: Sézary syndrome

Marker genes (2):
- CD7 (CD7 molecule): experiment (PMID 34314480)
- DPP4 (dipeptidyl peptidase 4): reported as CD26; experiment (PMID 34314480)

Papers: Improved Sézary cell detection and novel insights into immunophenotypic and molecular heterogeneity in Sézary syndrome. Blood 2021 (PMID 34314480)
